Organism: Bos taurus
Source: Gene Ontology annotations
Aspect: cellular component
Evidence codes: ISS sequence or structural similarity

Genes annotated directly (1):
- GLIPR1L1 (GLIPR1 like 1): part of, ISS

GO term: protein complex involved in cell-cell adhesion
Any protein complex that is capable of carrying out some part of the process of cell-cell adhesion.
Identifier: GO:0098635
Parent terms: is a protein complex involved in cell adhesion
